# positive regulation of programmed cell death

Organism: Bos taurus
Source: Gene Ontology annotations
Aspect: biological process
Evidence codes: IEA electronic annotation; ISS sequence or structural similarity

Any process that activates or increases the frequency, rate or extent of programmed cell death, cell death resulting from activation of endogenous cellular processes.

Genes annotated directly (1):
- TSC22D1 (TSC22 domain family member 1): acts upstream of, ISS

Genes annotated directly: involved in, IEA (4):
AIFM1 SARM1 RIPK1 LRRK2

Further genes annotated to more specific terms (247):
A0A3Q1LRT3, A0A3Q1MR62, A0AAA9S9T4, A0AAF6ZDH4, ABL1, ADAMTSL4, ADIPOQ, ADRB1, ADRB2, AHCYL1, AIFM2, ANKRD1, ANXA1, ARL6IP5, ATF4, ATF6, ATM, BAK1, BARD1, BAX, BBC3, BCL10, BCL2, BCL2A1, BCL2L10,
BCL2L11, BCL2L14, BCL2L2, BCL6, BCLAF1, BECN1, BID, BMF, BNIP3, BNIP3L, BOK, BRMS1, BTG1, C1QBP, CALHM2, CARM1, CASP1, CASP14, CASP2, CASP3, CASP4, CASP6, CASP8, CASP9, CCL2,
CCL3, CCL5, CD274, CD40, CD40LG, CDK5, CDK5R1, CDKN2A, CLIP3, CLU, CSRNP3, CTLA4, CTNNB1, CTNNBL1, CTSD, CYP1B1, DAB2IP, DAPK1, DCUN1D3, DDIT3, DDX20, DHCR7, DIABLO, DLC1, DNAJA1,
DUSP6, E2F1, E2F3, ECSCR, ECT2, EMILIN2, ERCC3, F1MNS7, F1MV39, F2R, F3, FADD, FAM162A, FANK1, FAP, FBXW7, FLCN, FOXL2, FOXO1, FOXO3, GADD45A, GADD45B, GPLD1, GRAMD4, GRN,
GSDME, GSK3A, GSN, GZMO, HDAC3, HRG, HRK, HTRA1, HTRA2, HTRA4, HTT, IDO1, IFIT2, IFNG, IGFBP3, IL10, IL12B, IL6, ING4, INHBA, IP6K2, IRF5, ITGA4, JMY, KCNMA1,
KCTD10, LAPTM5, LATS1, LATS2, LCK, LOC510798, LTA, LTB, MAP3K10, MAP3K20, MCU, MEF2C, MELK, MLLT11, MTCH2, MYC, NACC2, NCOA1, NET1, NEUROD1, NGFR, NHERF1, NKX3-1, NLRC4, NOTCH1,
OLFM1, OMA1, PAK2, PARP1, PCK2, PDCD5, PDIA3, PHLDA1, PHLDA2, PHLDA3, PIAS4, PIK3CB, PIK3CD, PIP5KL1, PLA2G1B, PLCG1, PMAIP1, PML, PPID, PPP2R1B, PRELID1, PRKCB, PRKCI, PRR7, PTGIS,
PTRH2, PYCARD, QRICH1, RACK1, RAPGEF2, RBCK1, RBM5, RHOB, RILPL1, RIPK2, RIPK3, RNF122, RNF183, RNPS1, RPS3, RRP1B, RYBP, S100A8, S100A9, SAP18, SAV1, SCIN, SCRIB, SFPQ, SIK1,
SIRT1, SIRT2, SMPD1, SP1, SPDEF, SPHK2, STK17A, STK17B, STK4, STPG1, STYXL1, TCTN3, TFPT, TGFB1, TGFB2, TGM2, THBS1, TLE5, TLR6, TMC8, TMEM164, TNF, TNFRSF12A, TNFRSF1A, TNFRSF8,
TNFSF10, TNFSF11, TNFSF14, TNFSF15, TOP2A, TP53, TP53BP1, TP53BP2, TP63, TPD52L1, TRAF2, TRIM35, TRIM39, UBD, UBE2Z, UTP11, VNN1, WNT5A, WWOX, ZC3H12A, ZC3H8, ZNF622

Identifier: GO:0043068
Synonyms: up regulation of programmed cell death; up-regulation of programmed cell death; upregulation of programmed cell death
Parent terms: is a regulation of programmed cell death; is a positive regulation of cellular process
Regulates: positively regulates programmed cell death
Child terms with annotated genes: induction of programmed cell death (1); positive regulation of apoptotic process (240); positive regulation of programmed necrotic cell death (4); positive regulation of ferroptosis (6); positive regulation of autophagic cell death (1)
